Organism: Homo sapiens
Source: GenCC gene-disease validity submissions

Genes (1):
- COG5 (component of oligomeric golgi complex 5): definitive (autosomal recessive, ClinGen) PMID:11980916 PMID:19690088; strong (autosomal recessive, Labcorp Genetics (formerly Invitae)) PMID:19690088 PMID:23228021; strong (autosomal recessive, Laboratory for Molecular Medicine); supportive (autosomal recessive, Orphanet) PMID:20301507; 1 more

Disease: COG5-congenital disorder of glycosylation
Identifier: MONDO:0013325
